# immune dysregulation-polyendocrinopathy-enteropathy-X-linked syndrome

Organism: Mus musculus
Source: Alliance of Genome Resources disease annotations
Evidence codes: IEA electronic annotation; TAS traceable author statement

An autoimmune disease that is characterized by onset in infancy of refractory diarrhea, endocrinopathies, type 1 diabetes mellitus, and dermatitis that has material basis in X-linked recessive mutation in the forkhead box P3 (FOXP3) gene on chromosome Xp11.

Associated genes (2):
- Dock8 (dedicator of cytokinesis 8): implicated via orthology, IEA based on DOCK8 (Hsa)
- Foxp3 (forkhead box P3): implicated, TAS (Foxp3<sf>) PMID:11137992; TAS (Foxp3<sf>) PMID:19661482 | implicated via orthology, IEA based on FOXP3 (Hsa)

Identifier: DOID:0090110
Synonyms: autoimmune enteropathy type 1; autoimmunity-immunodeficiency syndrome, X-linked; Diabetes Mellitus, Congenital Insulin-Dependent, with Fatal Secretory Diarrhea; Diarrhea, Polyendocrinopathy, Fatal Infection Syndrome, X-Linked; DMSD; Enteropathy, Autoimmune, with Hemolytic Anemia and Polyendocrinopathy
Parent terms: is a secretory diarrhea; is a X-linked recessive disease; is a syndrome; is a autoimmune disease; is a type 1 diabetes mellitus
